# colonic neoplasms; rectal neoplasms

Organism: Homo sapiens
Source: Harmonizome dataset GAD Gene-Disease Associations
Set type: disease
Association: gene-disease associations curated from genetic association studies
Measurement: genetic association by data aggregation from genome-wide association and other genetic association studies

disease cluster belonging to disease group cancer (Genetic Association Database)

Genes (20):
AKT1 PDK1 TP53 PIK3CA MTHFR TSC1 RPS6KA2 PRKAA1 MTOR PTEN RPS6KB1 TSC2 NFKB1 NAT1 RPS6KB2 PRKAG2 ALDH2 SHMT1 CDK7 RPS6KA1
